Gene list: CEBPB human tf ARCHS4 coexpression
Species: Homo sapiens
Database: Enrichr library ARCHS4 TFs Coexp
Set type: genes whose expression correlates most with the named gene across public RNA-seq samples
Resource: http://amp.pharm.mssm.edu/archs4

Genes (299):
TLR2, NR1H3, LILRB4, FMNL1, STX11, PPARD, CYTH4, RPS6KA1, CTSS, RAPGEF1, LITAF, NLRC4, WDR81, EMILIN2, RARA, RAB20, SLC31A2, CXCL3, TYROBP, ACP5, LILRB5, RP1-47A17.1, ARSA, HEXB, NCF4,
MSC, LAPTM5, LAMP1, CEBPD, MYO9B, ZYX, GAA, GPR68, SDF4, SECTM1, UBALD2, TICAM1, CHST11, HLX, MAFK, EHD1, CTDSP1, UNC93B1, AP5Z1, ARRB2, NFKBIE, RAB7B, C1QC, TLR4, CYBB,
STK40, SERPINB2, NPL, LHFPL2, SEMA6B, CMKLR1, RAB43, CD4, RIN3, CYP27A1, MYO1F, CCR1, PPP1R18, CXCL8, IL1RN, PLEKHO1, MMP9, PLA2G7, GRINA, FLVCR2, PILRA, HK3, SIGLEC5, FGR, SLC49A3,
DOK3, IFI30, SOCS3, GNB2, TYMP, RAB35, HLA-A, PPP1R12C, FTH1, LILRB1, ZNF787, RNPEPL1, PPM1M, HELZ2, MMP19, CD14, PTAFR, DHX34, ICAM1, SHKBP1, TRIM25, DNASE1L1, EHBP1L1, CTSL, TREM1,
CCRL2, VPS37C, NADK, PHC2, C1QA, ITGAX, THBD, NIPAL4, CLEC5A, NCF2, RAB5C, TFE3, NPC2, SIGLEC1, MVP, ADORA2A, INSIG1, CTSB, LILRA3, TLR8, LILRB3, TNIP1, OSM, TCIRG1, HMOX1,
IRAK2, STAB1, KCNQ1, TOM1, FOSL2, TWF2, RELB, VAV1, PRKCD, SLAMF8, MCL1, ALOX5, FTL, SLC6A6, HCAR2, KDM6B, ANXA11, CAPG, ITGB2, SNX8, ENG, CD68, CSF2RB, SBNO2, IL17RA,
TNFRSF1B, NFKB1, TNFSF12, RHOG, SPI1, MAP7D1, SRC, ZC3H12A, EFHD2, MGAT1, LRRC25, IFNGR2, CREG1, GRN, BCL3, MAPKAPK2, CLCN7, FAM20C, MAP2K3, GPR84, SH3BP2, LRP10, NFKB2, BCL6, SIRPA,
CTSZ, CD163, NINJ1, ZBTB7B, ZNF316, CD300C, BRI3, TRPM2, VASP, TSPAN4, KLF16, IGF2R, MAFB, PFKFB3, CTSD, LILRB2, IMPDH1, PPIF, ADAM8, LILRA6, SOD2, ZNF865, C3AR1, VSIG4, ZNF385A,
SH3BP1, PLAUR, PSAP, FERMT3, AMPD3, TOR4A, JDP2, ACSL1, FBRS, CXCL16, NUCB1, VSIR, NCF1, EPOP, TMEM51, FCER1G, ARHGAP27, THEMIS2, TMEM127, TBC1D2, PIM3, CHMP4B, FCGRT, TPRA1, NOD2,
SLC16A3, GMIP, DPP7, AP5B1, SQOR, TNFSF13, CD300LB, SLC11A1, RILP, PTPRJ, NFAM1, FURIN, LGMN, TRAPPC14, ABCD1, FCGR3A, SIGLEC7, PIK3R5, ABTB1, ZMYND15, MAN2B1, C19orf38, GRAMD1A, RELT, PNPLA6,
SLC43A2, ADGRE5, RHBDF2, STAT6, PI4K2A, RNF19B, IER3, CLEC4E, KCNN4, STXBP2, ITPRIP, SPHK1, PLEKHO2, PLEKHM2, ADGRE2, CYBA, SIGLEC9, CHST15, NCF1C, LYN, HCK, AQP9, TNFRSF14, TGFB1, TNFRSF1A,
GPSM3, HLA-B, SLC15A3, DRAM1, C5AR1, WAS, RXRA, ELL, SLC2A6, RNASE1, USF2, CCL2, ZDHHC18, CSF1R, GNAI2, TNFAIP2, OSCAR, FUCA1, RP11-120K18.3, OGFR, CCR5, MAP3K11, ARAP1, ZNF710
